UNII-8163770L8P
Homo sapiens, DSigDB

Evidence: PubChem bioassay activity

Targets (9):
- HTR1D (5-hydroxytryptamine receptor 1D)
- HTR7 (5-hydroxytryptamine receptor 7)
- HTR2B (5-hydroxytryptamine receptor 2B)
- HTR1A (5-hydroxytryptamine receptor 1A)
- HTR4 (5-hydroxytryptamine receptor 4)
- HTR6 (5-hydroxytryptamine receptor 6)
- HTR1B (5-hydroxytryptamine receptor 1B)
- HTR2C (5-hydroxytryptamine receptor 2C)
- HTR2A (5-hydroxytryptamine receptor 2A)
